plexiform
Homo sapiens, Harmonizome dataset GeneRIF Biological Term Annotations

Set type: biological term
Association: gene-biological term associations from literature-supported statements describing functions of genes
Measurement: association by literature curation

Genes (24):
ACHE, ALK, BUB1B, CCN1, CCN3, CCN4, CCN5, CD44, CDKN2B-AS1, DAB1, F3, GNB5, MDM2, MITF, MTNR1B, NEK2, NF1, PBK, PPARG, PTEN, RHOB, TNC, TNXB, UHMK1
